Organism: Homo sapiens
Source: Probes & Drugs

Targets (4):
- TSHR (thyroid stimulating hormone receptor): biochemical pActivity 4.5
- KMT2A (lysine methyltransferase 2A): biochemical pActivity 4.4
- MEN1 (menin 1): biochemical pActivity 4.4
- ALDH1A1 (aldehyde dehydrogenase 1 family member A1): biochemical pActivity 4.4

Compound: WAY-358895
